Organism: Homo sapiens
Source: ChEA3 tissue library, upper GI
Content: genes co-expressed with the factor in samples of this tissue

Co-expressed genes (300):
RBMX2P1, RP11-106E7.1, HDAC1P1, MIX23P3, AC067945.3, SHISA8, RPS4XP20, SETP4, RP11-1042B17.1, TM4SF19-DYNLT2B, ATP5MC1P6, GMNC, PAEP, CDC20B, NPAS1, RP11-588L15.1, WNT10B, TCHH, RPS7P8, TBC1D3L, RP11-18B3.2, DOCK3, RPS3P7, IDNK, AC005262.4,
RP11-10D7.5, AC069542.1, CHD1, NTAN1P2, MYO5A, NVL, RP11-213G2.1, MYCL, PLXNC1, CTD-2192J16.15, RPSAP12, PIGU, LRATD1, LRRC19, RP11-29O13.1, RAB24, SGSM1, SRRM1, HHAT, RPL21P8, ZNF14, SLC4A11, HSPE1P10, CTD-2158P22.4, SALL3,
MTA3, RP11-529H20.3, LLNLR-285B5.1, JAGN1, KCNC2, RP11-422P24.9, OR7E14P, RP11-47F1.1, RP11-70F11.2, TBCAP2, TAS2R10, IL17RB, ANKRD22, RP1-99E18.2, RP11-6C10.1, RBMX2, RP11-570L14.1, TIGD2, KCNK1, PTMA, C7orf25, PRPF38A, RP13-235E23.1, RP4-640E24.1, RP11-220I1.4,
GAL3ST1, TRMT2A, AC006445.6, RPS24P8, PMS2P10, RP11-294O2.1, WDR12, METTL2A, RPS18P12, AC006116.20, FADS6, DEPDC5, SERAC1, PLA2G4A, HNRNPA1P55, PHYKPL, SLC7A13, C7orf57, RCN2, BACE2, NEURL2, ZSCAN16, VCF2, CTD-2245F17.3, C8orf74,
URAHP, UGGT2, MSRB2, ELOBP1, UFM1, LPCAT4, ZNF148, AMN1, ATP6V0E1, AC002398.9, BOLA2, NOC4L, BBIP1, SUPT3H, SLAMF6, ZNF350, APPBP2, ZNG1F, LYPD6, MTX2, LOXL1, ZUP1, PLAA, PPP1R9A, AC016727.3,
RASAL2, NT5C, RP11-77K12.7, NAT1, NTF4, ETFDH, COLGALT2, RPS3AP5, BMPR2, RP11-346D6.4, RUFY3, ABCD3, MRPS22, LOX, PNPLA5, ANOS1, NOL8, NUB1, RASGRP1, RP11-561B11.2, OTUD6B, COX16, AC092933.3, PIGF, TMEM165,
MTCYBP12, SPATA31G1, ZCCHC7, INTS4, RANP4, ERICH1, C1GALT1C1, RP11-433A19.2, KY, RPLP0P6, GGACT, BIK, COX5A, FAM218A, DDX10, RPL7AP28, HTR7, ZNF234, ATF7IP, DCUN1D4, JAKMIP2, RAB3GAP2, FOXN4, SMARCE1, CFAP53P1,
NOTCH2NLA, SNRPF, PKMYT1, NRL, RP5-1198O20.5, ABC7-42404400C24.1, SLC25A33, C10orf95, TMT1B, AC009413.2, WNT11, ACYP2, ERCC5, RPL21P75, GOLGA4, RBM39, RP11-327P2.7, SNX18, CSPP1, RP11-312A15.3, NFYB, NPIPB7, PFN1P2, ZNF300, CRELD2,
IFT43, GZMA, CAPN12, RNF207, LRP6, PYGO1, OGG1, RPS18P1, DGAT1, RP11-2I17.1, QRSL1, RP11-463D19.2, BORCS6, ANKRD6, CDK11B, WRN, FRMD8P1, ACSM6, SRPRB, RPL31, RPL5P9, DYRK3, RPL36AP48, WASHC4, CEACAM21,
TESK2, DRC9, RP11-874G11.1, SPDYE16, GLB1L2, FTLP1, SLC17A4, FANCL, MTHFD2L, CPLANE1, MSTN, G6PC2, SRSF7, LACTB2, BBX, RP5-837I24.5, ZNF836, RPL35AP15, SYTL3, PPP1R21, RP11-366M4.11, VAPA, RP11-501C14.9, ISYNA1, TCAF1,
PARP10, NAP1L1, ZNF583, PIGM, AC013404.1, ZIM3, ZNF283, MRPL14, EPB41L5, UBAP1L, ZNF487, FBXL7, HMGXB4, TIPRL, SCN3B, TTC9C, CLK1, STRCP1, RP11-925D8.1, SH2D7, CTC-512J12.7, HUNK, HMGB3P22, MAP7D2, RP11-79P5.10,
ZCWPW1, DOC2A, DDX49, FTLP3, PARP6, GTF2H2B, COQ10B, GTF2IRD2, CCDC142, HPR, ANKRD12, C17orf67, OSBPL8, KLHL13, RPL7P38, TMEM18, BANK1, TSNAX-DISC1, PIK3R4, GPR3, HYPK, RP11-632K20.7, USO1, KCNA7, HOMEZ

Transcription factor: ZFP28 (ZFP28 zinc finger protein)
